Organism: Mus musculus
Source: miEAA, miRTarBase mature

microRNAs (3):
mmu-miR-136-5p, mmu-miR-190a-5p, mmu-miR-297a-5p

microRNA set: Mettl5
